Inflammatory linear verrucous epidermal nevus
Homo sapiens, Enrichr library Rare Diseases GeneRIF ARCHS4 Predictions

Set type: genes associated with a disease
Resource: https://www.ncbi.nlm.nih.gov/gene/about-generif

Genes (200):
ABL1, ADGRA3, ADGRL2, AFDN, AGAP1, AJUBA, AP1S1, AP2B1, APP, ARHGAP21, ARHGAP35, ARPP19, ATRN, B4GALNT4, BCL9, CACHD1, CACNG4, CACNG7, CADM4, CANX, CBX1, CDC42BPB, CELSR2, CHD4, CKAP5,
CLIC4, CLIP2, CLTC, CNOT12, COL4A5, CSDE1, CSNK1E, CTNNA1, CTNNB1, CTNND1, DAB2IP, DAG1, DBN1, DCLK1, DDR1, DOCK1, DPYSL3, DYNC1H1, DYNC1LI2, DYNLL2, EFNB2, EIF3A, EIF4G2, ESR1, FAM168A,
FAM168B, FAM171A1, FBXL19, FGFR1, FKBP10, FMNL2, FRAS1, FSCN1, FUBP3, FZD7, G3BP2, GANAB, GLDC, GNB1, GPC1, GPC4, GPR107, GSK3B, GTF2I, GTF2IP4, GTF3C1, HDGF, HMGA2, HNRNPA0, HNRNPA2B1,
HNRNPA3, HNRNPU, HS2ST1, HS6ST1, IGF2BP1, IGF2BP2, IGF2BP3, IGFBP2, IGSF3, ILF3, IPO5, IPO7, IRS1, JPT2, KDM1A, KHDRBS1, KHSRP, KIF1B, KIF5B, KPNB1, LIN28A, LLGL1, LMNB1, LMNB2, LRATD2,
LRIG1, LRRN1, LSM14B, MAP4, MAP4K4, MAPK6, MARCKSL1, MEGF8, MIB1, MID1, MLEC, MMP15, MPDZ, MTSS2, MYH10, NACC1, NCKAP1, NECTIN1, NEO1, NFE2L1, NLGN2, NOMO1, NONO, NT5DC2, NUCKS1,
PAFAH1B1, PANK3, PEG10, PKM, PKP4, PLCG1, PLEKHA8, PLXNA1, PODXL, PRKCI, PRRC2B, PTK7, PTMS, PTN, PTPN11, PTPRF, PTPRK, PTPRS, QKI, RAD23B, RBM12, RCC2, RCN1, RCOR2, ROBO1,
RTKN, SALL1, SALL2, SCRN1, SELENON, SEMA6A, SEPHS1, SEPTIN10, SEPTIN2, SERBP1, SFPQ, SH3BP4, SH3PXD2B, SMARCC1, SMARCD1, SOX2, SOX9, SPRY4, SPTAN1, SREBF2, TEAD1, TEAD2, TENM3, TJP1, TM9SF3,
TMEFF1, TMEM132A, TNPO1, TNPO2, TOMM20, TRIM24, TRIM28, TRIM71, TTYH3, UBFD1, UBTD2, VANGL2, VAV2, VIM, WLS, WWC2, XPO1, XPOT, YAP1, YBX1, YES1, YWHAG, ZBTB12, ZIC1, ZNF664
